GO term: response to cAMP
Species: Mus musculus
Database: Gene Ontology annotations
Description: Any process that results in a change in state or activity of a cell or an organism (in terms of movement, secretion, enzyme production, gene expression, etc.) as a result of a cAMP (cyclic AMP, adenosine 3',5'-cyclophosphate) stimulus.
Identifier: GO:0051591
Synonyms: response to 3',5' cAMP; response to 3',5'-cAMP; response to adenosine 3',5'-cyclophosphate; response to cyclic AMP
Parent terms: is a response to purine-containing compound; is a response to organophosphorus; is a response to oxygen-containing compound
Child terms with annotated genes: cellular response to cAMP (59)
Aspect: biological process
Evidence codes: IDA direct assay; IEA electronic annotation; IMP mutant phenotype; ISO sequence orthology

Genes annotated directly (6):
- Duox1 (dual oxidase 1): involved in, IEA; ISO
- Dgkq (diacylglycerol kinase, theta): involved in, IEA; ISO
- Per1 (period circadian clock 1): involved in, IDA PMID:23443664
- Hmga1 (high mobility group AT-hook 1): acts upstream of or within, IMP PMID:19460132
- Crem (cAMP responsive element modulator): involved in, IDA PMID:23443664
- Cited1 (Cbp/p300-interacting transactivator with Glu/Asp-rich carboxy-terminal domain 1): involved in, IDA PMID:18187554

Genes annotated directly: involved in, IEA (22):
- Alas1 (aminolevulinic acid synthase 1)
- Oxt (oxytocin)
- Ins1 (insulin I)
- Tyr (tyrosinase)
- Bsg (basigin)
- Cps1 (carbamoyl-phosphate synthetase 1)
- Pnpt1 (polyribonucleotide nucleotidyltransferase 1)
- Dusp1 (dual specificity phosphatase 1)
- Top1 (topoisomerase (DNA) I)
- Tat (tyrosine aminotransferase)
- Fosb (Fos B proto-oncogene, AP-1 transcription factor subunit)
- Jun (Jun proto-oncogene, AP-1 transcription factor subunit)
- Vgf (VGF nerve growth factor inducible)
- Col1a1 (collagen, type I, alpha 1)
- Pax4 (paired box 4)
- Areg (amphiregulin)
- Birc2 (baculoviral IAP repeat-containing 2)
- Hmgcs2 (3-hydroxy-3-methylglutaryl-Coenzyme A synthase 2)
- Mmp19 (matrix metallopeptidase 19)
- Srebf1 (sterol regulatory element binding transcription factor 1)
- Fos (Fos proto-oncogene, AP-1 transcription factor subunit)
- Aanat (arylalkylamine N-acetyltransferase)

Genes annotated directly: involved in, ISO (12):
Aldh3a1 Braf Carm1 Cdk2 Cnga3 Cyp27b1 Duox2 Ndufs4 Pik3r1 Pklr Pygm Ren2

Genes annotated directly: involved in, ISO; IEA (4):
Agxt, Cdo1, Ren1, Slc6a3

Further genes annotated to more specific terms (57):
Akap9, Crtc3, Aqp1, Rplp0, Inhbb, Tifab, Dmtn, Stc1, Eef2k, Ass1, Kcne1, Got1, Pkd2, Hcn3, Slc26a3, Crhbp, Igfbp5, Slc8a1, Fbp1, Itpr3, Wnt10b, Slc26a6, Lncbate10, Inpp5k, Rapgef1,
Rapgef2, Rapgef3, Crtc1, Crtc2, Pik3cg, Rap1b, Hcn1, Fdx1, Pde2a, Pck1, Penk, Itpr2, Adgrf1, Cftr, Gata1, Aqp9, Hcn4, Atp5po, Slc8a3, Gpd1, Akap7, Kcnq1, Zfp36l1, Pde4d, Itpr1,
Ahr, Adipoq, Akap6, Hcn2, Ezr, Star, Rap1a
